Organism: Homo sapiens
Source: miEAA, NPInter mature

microRNAs (10):
hsa-miR-187-3p hsa-miR-424-3p hsa-miR-1321 hsa-miR-98-5p hsa-miR-497-3p hsa-miR-21-3p hsa-miR-554 hsa-miR-15b-3p hsa-miR-195-3p hsa-miR-502-3p

microRNA set: TRANK1
